Disease: chondrodysplasia with platyspondyly, distinctive brachydactyly, hydrocephaly, and microphthalmia
Species: Xenopus laevis
Database: Alliance of Genome Resources disease annotations
Description: A syndrome characterized by chondrodysplasia associated with other features including intrauterine growth retardation, hydrocephaly, macrocephaly, frontal bossing, microphthalmia, small low-set ears, and short flat nose that has material basis in heterozygous mutation in the HDAC6 gene on chromosome Xp11.23.
Identifier: DOID:0112106
Synonyms: X-linked dominant chondrodysplasia, Chassaing-Lacombe type; X-linked dominant chondrodysplasia-hydrocephaly-microphthalmia syndrome
Parent terms: is a brachydactyly; is a X-linked chondrodysplasia punctata 2; is a microphthalmia; is a hydrocephalus
Evidence codes: IEA electronic annotation

Associated genes (1):
- hdac6.L (histone deacetylase 6 L homeolog): implicated via orthology, IEA based on HDAC6 (Hsa)
